actin cytoskeleton (GO:0015629)
Drosophila melanogaster, FlyEnrichr library GO Cellular Component 2018

Set type: genes annotated to a Gene Ontology cellular component

Genes (67):
- Abp1 (Actin binding protein 1)
- Act42A (Actin 42A)
- Act57B (Actin 57B)
- Act5C (Actin 5C)
- Act79B (Actin 79B)
- Act87E (Actin 87E)
- Act88F (Actin 88F)
- Apc2 (Adenomatous polyposis coli 2)
- Arp1 (Actin-related protein 1)
- Arp10 (Actin-related protein 10)
- Arp2 (Actin-related protein 2)
- Arp3 (Actin-related protein 3)
- Arp53D (Actin-related protein 53D)
- bnk (bottleneck)
- bt (bent)
- CalpA (Calpain-A)
- capt (capulet)
- CG11436 (uncharacterized protein)
- CG1674 (uncharacterized protein)
- CG2113 (uncharacterized protein)
- CG30183 (uncharacterized protein)
- CG3630 (uncharacterized protein)
- Chd64 (Chd64)
- cher (cheerio)
- ClC-a (Chloride channel-a)
- cpa (capping protein alpha)
- cpb (capping protein beta)
- DAAM (Dishevelled Associated Activator of Morphogenesis)
- DCTN1-p150 (Dynactin 1, p150 subunit)
- DCTN2-p50 (Dynactin 2, p50 subunit)
- DCTN3-p24 (Dynactin 3, p24 subunit)
- DCTN4-p62 (Dynactin 4, p62 subunit)
- DCTN5-p25 (Dynactin 5, p25 subunit)
- DCTN6-p27 (Dynactin 6, p27 subunit)
- dia (diaphanous)
- Dred (Dctn1-related)
- Fim (Fimbrin)
- flr (flare)
- Gel (Gelsolin)
- hts (hu li tai shao)
- IRSp53 (Insulin receptor substrate 53 kDa)
- jv (javelin)
- kst (karst)
- l(2)gl (lethal (2) giant larvae)
- Lis-1 (Lissencephaly-1)
- Mlp60A (Muscle LIM protein at 60A)
- Mlp84B (Muscle LIM protein at 84B)
- Moe (Moesin)
- Msp300 (Muscle-specific protein 300 kDa)
- Pak (p21-activated kinase)
- parvin (parvin)
- pigs (pickled eggs)
- pod1 (pod1 coronin)
- qua (quail)
- sals (sarcomere length short)
- Shroom
- sn (singed)
- Spn (Spinophilin)
- Tes (Testin)
- Tm1 (Tropomyosin 1)
- Tm2 (Tropomyosin 2)
- twf (twinfilin)
- Unc-115a (Uncoordinated 115a)
- up (upheld)
- Vrp1 (Verprolin 1)
- WASp (WASp)
- Zasp52 (Z band alternatively spliced PDZ-motif protein 52)
